Gene set: gastrulation involving germ band extension (GO:0010004)
Species: Drosophila melanogaster
Database: FlyEnrichr library GO Biological Process 2018
Set type: genes annotated to a Gene Ontology biological process

Genes (22):
btsz, ric8a, xit, Ptp61F, cta, hkb, 5-HT2A, cad, twi, mys, fliI, wol, eve, sna, shg, Rho1, fog, RhoGEF2, dl, Pld, run, baz
